# Adenoma, Villous

Organism: Homo sapiens
Source: DisGeNET, all sources
Class: Neoplastic Process

Score below 0.1, mostly text-mined (20):
KRAS, BRAF, GNAS, MUC5AC, APC, CTNNB1, GATA3, HRAS, MGMT, MLH1, MSX1, MYC, RPE65, TP53, UVRAG, WNT1, TP63, RASSF2, SEPTIN9, CKAP4

UMLS: C0206674
